GO term: mating projection actin fusion focus assembly
Species: Candida parapsilosis CDC317
Database: Gene Ontology annotations
Description: The aggregation, arrangement and bonding together of a set of components to form an actin fusion focus.
Identifier: GO:1904600
Synonyms: actin fusion focus formation
Parent terms: is a actin cytoskeleton organization; part of cytogamy
Aspect: biological process
Evidence codes: IEA electronic annotation

Genes annotated directly (3):
- CPAR2_400520 (F-actin-capping protein subunit beta): acts upstream of or within, IEA
- CPAR2_803250 (uncharacterized protein): acts upstream of or within, IEA
- CPAR2_104330 (uncharacterized protein): acts upstream of or within, IEA
